GO term: negative regulation of calcineurin-NFAT signaling cascade
Species: Rattus norvegicus
Database: Gene Ontology annotations
Description: Any process that stops, prevents, or reduces the frequency, rate or extent of the calcineurin-NFAT signaling cascade.
Identifier: GO:0070885
Synonyms: down regulation of calcineurin-NFAT signaling cascade; down-regulation of calcineurin-NFAT signaling cascade; downregulation of calcineurin-NFAT signaling cascade; negative regulation of calcineurin-NFAT signalling cascade
Parent terms: is a regulation of calcineurin-NFAT signaling cascade; is a negative regulation of calcineurin-mediated signaling
Regulates: negatively regulates calcineurin-NFAT signaling cascade
Aspect: biological process
Evidence codes: IBA biological aspect of ancestor; IEA electronic annotation; IMP mutant phenotype; ISO sequence orthology; ISS sequence or structural similarity

Genes annotated directly (9):
- Rcan1 (regulator of calcineurin 1): involved in, ISS; IEA; ISO
- Homer2 (homer scaffold protein 2): involved in, ISS; ISO
- Fhl2 (four and a half LIM domains 2): involved in, IMP PMID:22851699; IBA; ISO
- Atp2b4 (ATPase plasma membrane Ca2+ transporting 4): involved in, IMP (occurs in fetal cardiomyocyte) PMID:19287093; IEA; ISO
- LOC120102456 (calcineurin B homologous protein 1-like): involved in, IBA
- Homer3 (homer scaffold protein 3): involved in, ISS; ISO
- Gsk3b (glycogen synthase kinase 3 beta): involved in, ISS; ISO
- Chp1 (calcineurin-like EF-hand protein 1): involved in, ISS; IBA; ISO
- Dyrk2 (dual specificity tyrosine phosphorylation regulated kinase 2): involved in, ISO

Genes annotated directly: involved in, IEA; ISO (4):
Actn3, Myoz1, Myoz2, Prnp

Genes annotated directly: acts upstream of or within, ISO (4):
Mtor, Tbc1d10c, Cmya5, Mapk7
